GO term: cellular extravasation
Species: Sus scrofa
Database: Gene Ontology annotations
Description: The migration of a leukocyte from the blood vessels into the surrounding tissue.
Identifier: GO:0045123
Synonyms: immune cell cellular extravasation; leucocyte cellular extravasation; leukocyte cellular extravasation; transendothelial leukocyte migration
Parent terms: is a leukocyte migration
Child terms with annotated genes: monocyte extravasation (4); leukocyte tethering or rolling (12); diapedesis (2); neutrophil extravasation (3); T cell extravasation (4)
Aspect: biological process
Evidence codes: IEA electronic annotation

Genes annotated directly (1):
- JAM2 (junctional adhesion molecule 2): involved in, IEA

Further genes annotated to more specific terms (21):
- A0A8W4FHP1
- ADD2 (adducin 2)
- AZU1 (azurocidin 1)
- CCR2 (C-C motif chemokine receptor 2)
- CX3CR1 (C-X3-C motif chemokine receptor 1)
- F11R (F11 receptor)
- FER (FER tyrosine kinase)
- GCNT1 (glucosaminyl (N-acetyl) transferase 1)
- ITGAL (integrin subunit alpha L)
- ITGB1 (integrin subunit beta 1)
- JAML (junction adhesion molecule like)
- K7GLG1
- LOC102166402 (Xg glycoprotein (Xg blood group))
- PECAM1 (platelet and endothelial cell adhesion molecule 1)
- PODXL2 (podocalyxin like 2)
- PRTN3 (proteinase 3)
- SELE (selectin E)
- SELL (selectin L)
- SELP (selectin P)
- TNF (tumor necrosis factor)
- VCAM1 (vascular cell adhesion molecule 1)
